# Fibroblast:Corneal Endothelium

Organism: Homo sapiens
Source: Enrichr library CellMarker Augmented 2021
Set type: marker genes of a cell type
Resource: http://biocc.hrbmu.edu.cn/CellMarker/

Genes (100):
C1QTNF5, POSTN, EMILIN1, FGF7, SOD3, BGN, SVEP1, LAMA2, CXCL12, FNDC1, ANGPTL2, TAGLN, ADAMTSL1, CCDC80, FBLN5, PCDH18, COL3A1, FBN1, WNT2, C1R, EFEMP2, COL15A1, CD248, DDR2, LTBP2,
C7, COL6A3, CDH11, FILIP1L, SSC5D, TEK, PDGFRB, SFRP4, ELN, MYOCD, ITGA8, LUM, FIBIN, IGFBP7, C1S, SYNPO2, MGP, SPARC, AQP1, HSPB2, ADAMTS2, HSPB2-C11orf52, LRRC32, VSTM4, DCN,
RHOJ, COL1A2, ADAMTS5, HSPB6, PRRX1, PAMR1, DPT, VCAM1, CNN1, OLFML1, ITGA1, MYL9, DES, MYLK, ISLR, PDGFRA, MEDAG, SLIT3, LMOD1, COL5A2, OLFML3, CRYAB, ADAM33, HSPB7, LAMA4,
ADGRL4, LIMS2, SGCD, MXRA5, ITGA11, FMOD, ABCA8, ACTA2, PODN, SULF1, ECM2, MFAP4, COL1A1, EDNRA, MRGPRF, COL6A2, COL14A1, NID2, ASPN, MMP2, THBS2, FAP, CLEC14A, ABI3BP, ACTG2
